Relations of Homo sapiens SPTY2D1 in curated interaction databases, through Pathway Commons

SPTY2D1 interacts with ABT1 (BioGRID) [PMID 33961781]; ADARB1 (BioGRID) [PMID 33961781]; ANOS1 (BioGRID) [PMID 33961781]; ARL4D (BioGRID) [PMID 35844135]; ASF1A (BioGRID) [PMID 34079125]; BMI1 (IntAct) [PMID 34316702]; CBX6 (BioGRID) [PMID 33961781]; CCDC137 (BioGRID) [PMID 33961781]; CENPU (IntAct/BioGRID) [PMID 26496610]; COIL (BioGRID) [PMID 34079125]; DDX21 (BioGRID) [PMID 33961781]; DGCR8 (IntAct/BioGRID) [PMID 28514442]; ESR1 (IntAct/BioGRID) [PMID 31527615]; ESR2 (BioGRID) [PMID 29509190]; FBL (BioGRID) [PMID 34079125]; FGFBP1 (BioGRID) [PMID 33961781]; GATA4 (BioGRID) [PMID 35182466]; GDI1 (IntAct/BioGRID) [PMID 26496610]; GPATCH4 (IntAct/BioGRID) [PMID 28514442, 33961781]; H1-4 (BioGRID) [PMID 33961781]; H2AC4 (BioGRID) [PMID 33961781]; H2AC8 (BioGRID) [PMID 33961781]; H3-3A (BioGRID) [PMID 33961781]; H3-3B (BioGRID) [PMID 33961781]; H3C1 (BioGRID) [PMID 33961781].
SPTY2D1 interacts with H3C10 (BioGRID) [PMID 33961781]; H3C11 (BioGRID) [PMID 33961781]; H3C12 (BioGRID) [PMID 33961781]; H3C2 (BioGRID) [PMID 33961781]; H3C3 (BioGRID) [PMID 33961781]; H3C4 (BioGRID) [PMID 33961781]; H3C6 (BioGRID) [PMID 33961781]; H3C7 (BioGRID) [PMID 33961781]; H3C8 (BioGRID) [PMID 33961781]; H4C1 (BioGRID) [PMID 30804502, 33961781]; H4C11 (BioGRID) [PMID 30804502, 33961781]; H4C12 (BioGRID) [PMID 30804502, 33961781]; H4C13 (BioGRID) [PMID 30804502, 33961781]; H4C14 (BioGRID) [PMID 30804502, 33961781]; H4C15 (BioGRID) [PMID 30804502, 33961781]; H4C16 (BioGRID) [PMID 30804502, 33961781]; H4C2 (BioGRID) [PMID 30804502, 33961781]; H4C3 (BioGRID) [PMID 30804502, 33961781]; H4C4 (BioGRID) [PMID 30804502, 33961781]; H4C5 (BioGRID) [PMID 30804502, 33961781]; H4C6 (BioGRID) [PMID 30804502, 33961781]; H4C8 (BioGRID) [PMID 30804502, 33961781]; H4C9 (BioGRID) [PMID 30804502, 33961781]; ILF3 (BioGRID) [PMID 33961781]; KBTBD7 (IntAct/BioGRID) [PMID 28514442, 33961781].
SPTY2D1 interacts with KIF23 (BioGRID) [PMID 31586073]; MACROH2A2 (IntAct/BioGRID) [PMID 28514442, 33961781]; MAGEB10 (IntAct/BioGRID) [PMID 28514442, 33961781]; MAGEB2 (BioGRID) [PMID 33961781]; MEOX2 (BioGRID) [PMID 32296183]; MKI67 (IntAct/BioGRID) [PMID 26949251]; MLYCD (BioGRID) [PMID 33961781]; MRM3 (BioGRID) [PMID 26186194]; MYC (BioGRID) [PMID 35013218, 36424410]; MYCN (BioGRID) [PMID 35013218]; MYH6 (IntAct/BioGRID) [PMID 26496610]; NIFK (IntAct/BioGRID) [PMID 26186194, 28514442, 33961781, 34079125]; NLE1 (BioGRID) [PMID 37689310]; NOP2 (BioGRID) [PMID 33961781]; NOP56 (BioGRID) [PMID 34079125]; NPM1 (IntAct/BioGRID) [PMID 26186194, 28514442, 33961781]; OASL (BioGRID) [PMID 33961781]; PDCD11 (BioGRID) [PMID 33961781]; PLEKHO1 (IntAct/BioGRID) [PMID 28514442, 33961781]; PPP1R10 (BioGRID) [PMID 33961781]; PRKN (BioGRID) [PMID 35256949]; PRKRA (BioGRID) [PMID 33961781]; PURG (BioGRID) [PMID 33961781]; RAD18 (BioGRID) [PMID 31076518]; RAF1 (BioGRID) [PMID 36244648].
SPTY2D1 interacts with RARA (BioGRID) [PMID 26186194, 28514442, 33961781]; RBM19 (BioGRID) [PMID 33961781]; RBM34 (IntAct/BioGRID) [PMID 28514442, 33961781]; RC3H1 (BioGRID) [PMID 30209976]; RPL13 (BioGRID) [PMID 33961781]; RPL13A (BioGRID) [PMID 33961781]; RPL15 (BioGRID) [PMID 33961781]; RPL17 (BioGRID) [PMID 33961781]; RPL18 (IntAct/BioGRID) [PMID 28514442, 33961781]; RPL28 (BioGRID) [PMID 33961781]; RPL30 (BioGRID) [PMID 33961781]; RPL31 (BioGRID) [PMID 34079125]; RPL36 (BioGRID) [PMID 33961781]; RPL7A (BioGRID) [PMID 33961781]; RPLP0 (BioGRID) [PMID 33961781]; RPS13 (BioGRID) [PMID 33961781]; RPS14 (IntAct/BioGRID) [PMID 28514442, 33961781]; RPS6 (BioGRID) [PMID 34079125]; RRP8 (IntAct/BioGRID) [PMID 28514442, 33961781]; SART3 (IntAct/BioGRID) [PMID 28514442, 33961781]; SCAF4 (BioGRID) [PMID 22939629]; SCYL1 (BioGRID) [PMID 22939629]; SLX4 (BioGRID) [PMID 37071664]; SNIP1 (BioGRID) [PMID 26186194]; SNRNP40 (BioGRID) [PMID 37689310].
SPTY2D1 interacts with SRSF6 (BioGRID) [PMID 33961781]; SSRP1 (BioGRID) [PMID 35271311]; SURF6 (BioGRID) [PMID 33961781]; TMSB4Y (BioGRID) [PMID 33961781]; TOP1 (BioGRID) [PMID 35271311]; ZBTB38 (BioGRID) [PMID 26186194]; ZBTB47 (BioGRID) [PMID 33961781]; ZC3H10 (BioGRID) [PMID 33961781]; ZNF330 (BioGRID) [PMID 34079125]; ZNF692 (IntAct/BioGRID) [PMID 28514442, 33961781]; ZRANB1 (BioGRID) [PMID 35944360]; ZRSR2 (IntAct/BioGRID) [PMID 26186194, 28514442].